Organism: Homo sapiens
Source: Harmonizome dataset WikiPathways Pathways 2024
Set type: pathway
Association: protein-pathway associations from curated pathways
Measurement: association by literature curation

Genes (12):
- CCN2 (cellular communication network factor 2)
- POSTN (periostin)
- SERPINE1 (serpin family E member 1)
- SMAD2 (SMAD family member 2)
- SMAD3 (SMAD family member 3)
- SMAD4 (SMAD family member 4)
- SPARC (secreted protein acidic and cysteine rich)
- TGFBR1 (transforming growth factor beta receptor 1)
- TGFBR2 (transforming growth factor beta receptor 2)
- TGFBR3 (transforming growth factor beta receptor 3)
- WWTR1 (WW domain containing transcription regulator 1)
- YWHAG (tyrosine 3-monooxygenase/tryptophan 5-monooxygenase activation protein gamma)

Set: TGFB Smad signaling
Link: https://www.wikipathways.org/pathways/WP5382.html
